Gene set: KEGG_NEUROTROPHIN_SIGNALING_PATHWAY
Species: Homo sapiens
Database: MSigDB 2026.2.Hs, KEGG legacy pathways
Description: Neurotrophin signaling pathway. Neurotrophins are a family of trophic factors involved in differentiation and survival of neural cells. The neurotrophin family consists of nerve growth factor (NGF), brain derived neurotrophic factor (BDNF), neurotrophin 3 (NT-3), and neurotrophin 4 (NT-4). Neurotrophins exert their functions through engagement of Trk tyrosine kinase receptors or p75 neurotrophin receptor (p75NTR). Neurotrophin/Trk signaling is regulated by connecting a variety of intracellular signaling cascades, which include MAPK pathway, PI-3 kinase pathway, and PLC pathway, transmitting positive signals like enhanced survival and growth. On the other hand, p75NTR transmits both positive and nagative signals. These signals play an important role for neural development and additional higher-order activities such as learning and memory.
Exact source: hsa04722

Members (126):
- ABL1 (ABL proto-oncogene 1, non-receptor tyrosine kinase)
- AKT1 (AKT serine/threonine kinase 1)
- AKT2 (AKT serine/threonine kinase 2)
- AKT3 (AKT serine/threonine kinase 3)
- ARHGDIA (Rho GDP dissociation inhibitor alpha)
- ARHGDIB (Rho GDP dissociation inhibitor beta)
- ATF4 (activating transcription factor 4)
- BAD (BCL2 associated agonist of cell death)
- BAX (BCL2 associated X, apoptosis regulator)
- BCL2 (BCL2 apoptosis regulator)
- BDNF (brain derived neurotrophic factor)
- BEX3 (brain expressed X-linked 3)
- BRAF (B-Raf proto-oncogene, serine/threonine kinase)
- CALM1 (calmodulin 1)
- CALM2 (calmodulin 2)
- CALM3 (calmodulin 3)
- CALML3 (calmodulin like 3)
- CALML5 (calmodulin like 5)
- CALML6 (calmodulin like 6)
- CAMK2A (calcium/calmodulin dependent protein kinase II alpha)
- CAMK2B (calcium/calmodulin dependent protein kinase II beta)
- CAMK2D (calcium/calmodulin dependent protein kinase II delta)
- CAMK2G (calcium/calmodulin dependent protein kinase II gamma)
- CAMK4 (calcium/calmodulin dependent protein kinase IV)
- CDC42 (cell division cycle 42)
- CRK (CRK proto-oncogene, adaptor protein)
- CRKL (CRK like proto-oncogene, adaptor protein)
- CSK (C-terminal Src kinase)
- FASLG (Fas ligand)
- FOXO3 (forkhead box O3)
- FRS2 (fibroblast growth factor receptor substrate 2)
- GAB1 (GRB2 associated binding protein 1)
- GRB2 (growth factor receptor bound protein 2)
- GSK3B (glycogen synthase kinase 3 beta)
- HRAS (HRas proto-oncogene, GTPase)
- IKBKB (inhibitor of nuclear factor kappa B kinase subunit beta)
- IRAK1 (interleukin 1 receptor associated kinase 1)
- IRAK2 (interleukin 1 receptor associated kinase 2)
- IRAK3 (interleukin 1 receptor associated kinase 3)
- IRAK4 (interleukin 1 receptor associated kinase 4)
- IRS1 (insulin receptor substrate 1)
- IRS2 (insulin receptor substrate 2)
- IRS4 (insulin receptor substrate 4)
- JUN (Jun proto-oncogene, AP-1 transcription factor subunit)
- KIDINS220 (kinase D interacting substrate 220)
- KRAS (KRas proto-oncogene, GTPase)
- MAGED1 (MAGE family member D1)
- MAP2K1 (mitogen-activated protein kinase kinase 1)
- MAP2K2 (mitogen-activated protein kinase kinase 2)
- MAP2K5 (mitogen-activated protein kinase kinase 5)
- MAP2K7 (mitogen-activated protein kinase kinase 7)
- MAP3K1 (mitogen-activated protein kinase kinase kinase 1)
- MAP3K3 (mitogen-activated protein kinase kinase kinase 3)
- MAP3K5 (mitogen-activated protein kinase kinase kinase 5)
- MAPK1 (mitogen-activated protein kinase 1)
- MAPK10 (mitogen-activated protein kinase 10)
- MAPK11 (mitogen-activated protein kinase 11)
- MAPK12 (mitogen-activated protein kinase 12)
- MAPK13 (mitogen-activated protein kinase 13)
- MAPK14 (mitogen-activated protein kinase 14)
- MAPK3 (mitogen-activated protein kinase 3)
- MAPK7 (mitogen-activated protein kinase 7)
- MAPK8 (mitogen-activated protein kinase 8)
- MAPK9 (mitogen-activated protein kinase 9)
- MAPKAPK2 (MAPK activated protein kinase 2)
- NFKB1 (nuclear factor kappa B subunit 1)
- NFKBIA (NFKB inhibitor alpha)
- NFKBIB (NFKB inhibitor beta)
- NFKBIE (NFKB inhibitor epsilon)
- NGF (nerve growth factor)
- NGFR (nerve growth factor receptor)
- NRAS (NRAS proto-oncogene, GTPase)
- NTF3 (neurotrophin 3)
- NTF4 (neurotrophin 4)
- NTRK1 (neurotrophic receptor tyrosine kinase 1)
- NTRK2 (neurotrophic receptor tyrosine kinase 2)
- NTRK3 (neurotrophic receptor tyrosine kinase 3)
- PDPK1 (3-phosphoinositide dependent protein kinase 1)
- PIK3CA (phosphatidylinositol-4,5-bisphosphate 3-kinase catalytic subunit alpha)
- PIK3CB (phosphatidylinositol-4,5-bisphosphate 3-kinase catalytic subunit beta)
- PIK3CD (phosphatidylinositol-4,5-bisphosphate 3-kinase catalytic subunit delta)
- PIK3CG (phosphatidylinositol-4,5-bisphosphate 3-kinase catalytic subunit gamma)
- PIK3R1 (phosphoinositide-3-kinase regulatory subunit 1)
- PIK3R2 (phosphoinositide-3-kinase regulatory subunit 2)
- PIK3R3 (phosphoinositide-3-kinase regulatory subunit 3)
- PIK3R5 (phosphoinositide-3-kinase regulatory subunit 5)
- PLCG1 (phospholipase C gamma 1)
- PLCG2 (phospholipase C gamma 2)
- PRDM4 (PR/SET domain 4)
- PRKCD (protein kinase C delta)
- PSEN1 (presenilin 1)
- PTPN11 (protein tyrosine phosphatase non-receptor type 11)
- RAC1 (Rac family small GTPase 1)
- RAF1 (Raf-1 proto-oncogene, serine/threonine kinase)
- RAP1A (RAP1A, member of RAS oncogene family)
- RAP1B (RAP1B, member of RAS oncogene family)
- RAPGEF1 (Rap guanine nucleotide exchange factor 1)
- RELA (RELA proto-oncogene, NF-kB subunit)
- RHOA (ras homolog family member A)
- RIPK2 (receptor interacting serine/threonine kinase 2)
- RPS6KA1 (ribosomal protein S6 kinase A1)
- RPS6KA2 (ribosomal protein S6 kinase A2)
- RPS6KA3 (ribosomal protein S6 kinase A3)
- RPS6KA4 (ribosomal protein S6 kinase A4)
- RPS6KA5 (ribosomal protein S6 kinase A5)
- RPS6KA6 (ribosomal protein S6 kinase A6)
- SH2B1 (SH2B adaptor protein 1)
- SH2B2 (SH2B adaptor protein 2)
- SH2B3 (SH2B adaptor protein 3)
- SHC1 (SHC adaptor protein 1)
- SHC2 (SHC adaptor protein 2)
- SHC3 (SHC adaptor protein 3)
- SHC4 (SHC adaptor protein 4)
- SORT1 (sortilin 1)
- SOS1 (SOS Ras/Rac guanine nucleotide exchange factor 1)
- SOS2 (SOS Ras/Rho guanine nucleotide exchange factor 2)
- TP53 (tumor protein p53)
- TP73 (tumor protein p73)
- TRAF6 (TNF receptor associated factor 6)
- YWHAB (tyrosine 3-monooxygenase/tryptophan 5-monooxygenase activation protein beta)
- YWHAE (tyrosine 3-monooxygenase/tryptophan 5-monooxygenase activation protein epsilon)
- YWHAG (tyrosine 3-monooxygenase/tryptophan 5-monooxygenase activation protein gamma)
- YWHAH (tyrosine 3-monooxygenase/tryptophan 5-monooxygenase activation protein eta)
- YWHAQ (tyrosine 3-monooxygenase/tryptophan 5-monooxygenase activation protein theta)
- YWHAZ (tyrosine 3-monooxygenase/tryptophan 5-monooxygenase activation protein zeta)
- ZNF274 (zinc finger protein 274)
